# ELLIPTECINE

Organism: Homo sapiens
Source: Harmonizome dataset DGIdb Drug Targets 2026
Set type: drug
Association: protein-drug associations by data aggregation and curation
Measurement: association by data aggregation

Genes (32):
PTBP1, STAT6, HBB, APOBEC3F, TOP2A, CACNA1H, APOBEC3G, TDP1, GAA, THPO, HIF1A, RECQL, APEX1, POLB, DRD1, CBX1, FEN1, POLI, KDM4E, ATAD5, BAZ2B, KCNH2, IDH1, MAPT, TP53,
CYP2C19, GMNN, CYP1A2, CYP2D6, NFE2L2, EHMT2, CYP3A4

Link: https://dgidb.org/results?searchType=drug&searchTerms=ELLIPTECINE
